Gene set: ANKRD40
Species: Homo sapiens
Database: Enrichr library BioPlex 2017
Set type: proteins that physically interact with the named protein or belong to its complex
Resource: http://bioplex.hms.harvard.edu/

Genes (20):
- AHCY (adenosylhomocysteinase)
- C1orf94 (chromosome 1 open reading frame 94)
- CTRL (chymotrypsin like)
- ENDOV (endonuclease V)
- F12 (coagulation factor XII)
- GATD1 (glutamine amidotransferase class 1 domain containing 1)
- IRF3 (interferon regulatory factor 3)
- LTA (lymphotoxin alpha)
- MSI2 (musashi RNA binding protein 2)
- MSX2 (msh homeobox 2)
- PIGT (phosphatidylinositol glycan anchor biosynthesis class T)
- PRSS33 (serine protease 33)
- RBFOX2 (RNA binding fox-1 homolog 2)
- RBM24 (RNA binding motif protein 24)
- RCBTB1 (RCC1 and BTB domain containing protein 1)
- SLC25A48 (solute carrier family 25 member 48)
- SOX5 (SRY-box transcription factor 5)
- SUMF2 (sulfatase modifying factor 2)
- TYSND1 (trypsin like peroxisomal matrix peptidase 1)
- ULK4 (unc-51 like kinase 4)
